negative regulation of 3'-UTR-mediated mRNA stabilization
Bos taurus, Gene Ontology annotations

Any process that stops, prevents or reduces the frequency, rate or extent of 3'-UTR-mediated mRNA stabilization.

Identifier: GO:1905869
Synonyms: down regulation of 3'-untranslated region-mediated mRNA stabilization; down regulation of 3'-UTR-mediated mRNA stabilization; down-regulation of 3'-untranslated region-mediated mRNA stabilization; down-regulation of 3'-UTR-mediated mRNA stabilization; downregulation of 3'-untranslated region-mediated mRNA stabilization; downregulation of 3'-UTR-mediated mRNA stabilization
Parent terms: is a negative regulation of biological process; is a positive regulation of mRNA catabolic process; is a regulation of 3'-UTR-mediated mRNA stabilization
Regulates: negatively regulates 3'-UTR-mediated mRNA stabilization
Aspect: biological process
Evidence codes: IEA electronic annotation; ISS sequence or structural similarity

Genes annotated directly (3):
- QKI (QKI, KH domain containing RNA binding): involved in, ISS
- ZFP36 (ZFP36 ring finger protein): involved in, IEA
- METTL16 (methyltransferase 16, RNA N6-adenosine): involved in, IEA
